Disease: hypopituitarism
Species: Saccharomyces cerevisiae S288C
Database: Alliance of Genome Resources disease annotations
Description: A pituitary gland disease characterized by the decreased secretion of one or more of the eight hormones normally produced by the pituitary gland.
Identifier: DOID:9406
Synonyms: adenohypophyseal hyposecretion; anterior pituitary hyposecretion syndrome; pituitary hormone deficiency; pituitary hypofunction; pituitary insufficiency
Parent terms: is a pituitary gland disease
Child terms with annotated genes: isolated growth hormone deficiency (1); developmental and epileptic encephalopathy 105 (1); combined pituitary hormone deficiency (2)
Evidence codes: IEA electronic annotation; ISS sequence or structural similarity

Associated genes (4):
- GCD11 (translation initiation factor eIF2 subunit gamma): implicated, ISS based on EIF2S3 (Hsa) PMID:30878599
- MET12 (methylenetetrahydrofolate reductase (NAD(P)H) MET12): implicated via orthology, IEA based on MTHFR (Hsa)
- MET13 (methylenetetrahydrofolate reductase (NAD(P)H) MET13): implicated via orthology, IEA based on MTHFR (Hsa)
- YHP1 (Yhp1p): implicated via orthology, IEA based on PROP1 (Hsa), Prop1 (Mmu)

Further genes annotated to more specific terms (3):
DNA2, ECM30, PXL1
